# P-type transmembrane transporter activity

Organism: Rattus norvegicus
Source: Gene Ontology annotations
Aspect: molecular function
Evidence codes: IEA electronic annotation; ISO sequence orthology

Primary active transporter that auto-phosphorylates (hence P) at a key conserved aspartate residue, generating a conformational change that allows transport of the substrate. Hydrolysis of the phosphorylated Asp residue, catalyzed by the actuator (A) domain, results in another state with occluded substrates. Upon dissociation of Mg2+ and Pi, the enzyme reverts to the initial state, in which the counter-transported substrate is released into the cytosol.

Genes annotated directly (1):
- Atp13a3 (ATPase 13A3): enables, IEA; ISO

Genes annotated directly: enables, IEA (4):
Atp13a5, Atp13a4, Atp13a2, Atp13a1

Further genes annotated to more specific terms (24):
Atp2b1, Atp2a1, Anxa5, Atp2b4, Atp1b1, Atp2a2, Atp1b2, Atp1a4, Atp2c1, Atp4a, Atp2c2, Atp1a2, Myh9, Atp12a, Atp7a, Atp1a3, Atp1a1, Atp1b3, Atp2b2, AABR07005775.1, Atp2b3, Tmem94, Atp2a3, Atp7b

Identifier: GO:0140358
Synonyms: E1-E2 ATPase; P-type ATPase
Parent terms: is a ATPase-coupled transmembrane transporter activity
Child terms with annotated genes: P-type ion transporter activity (28)
